Gene list: Peptidase M13
Species: Homo sapiens
Database: Harmonizome dataset InterPro Predicted Protein Domain Annotations
Link: https://www.ebi.ac.uk/interpro/entry/IPR000718
Set type: protein domain
Association: protein-protein domain associations by sequence similarity to domain signatures
Measurement: association by computational motif search

Genes (7):
MMEL1 MME PHEX ECE1 ECE2 ECEL1 KEL
